Organism: Mus musculus
Source: miEAA, GO Annotations indirect mature

microRNAs (23):
mmu-miR-1195, mmu-miR-15a-5p, mmu-miR-17-5p, mmu-miR-190a-5p, mmu-miR-19b-3p, mmu-miR-21a-5p, mmu-miR-223-3p, mmu-miR-24-3p, mmu-miR-26a-5p, mmu-miR-3082-5p, mmu-miR-3089-5p, mmu-miR-324-3p, mmu-miR-340-5p, mmu-miR-34a-5p, mmu-miR-362-5p, mmu-miR-5104, mmu-miR-540-5p, mmu-miR-541-5p, mmu-miR-590-5p, mmu-miR-665-3p, mmu-miR-7b-5p, mmu-miR-804, mmu-miR-9-5p

microRNA set: positive regulation of Arp2/3 complex-mediated actin nucleation (GO:2000601)
